# Brugada syndrome 8

Organism: Mus musculus
Source: Alliance of Genome Resources disease annotations
Evidence codes: IEA electronic annotation

A Brugada syndrome that has material basis in heterozygous mutation in the HCN4 gene on chromosome 15q24.

Associated genes (1):
- Hcn4 (hyperpolarization-activated, cyclic nucleotide-gated K+ 4): implicated via orthology, IEA based on HCN4 (Hsa)

Identifier: DOID:0110225
Synonyms: BRGDA8
Parent terms: is a Brugada syndrome
